Organism: Drosophila melanogaster
Source: Alliance of Genome Resources disease annotations
Evidence codes: IEA electronic annotation

Associated genes (2):
- cos (costa): implicated via orthology, IEA based on SMY1 (Sce)
- Khc (Kinesin heavy chain): implicated via orthology, IEA based on KIF5A (Hsa)

Disease: hereditary spastic paraplegia 10
A hereditary spastic paraplegia that has material basis in mutation in the KIF5A gene on chromosome 12q13.
Identifier: DOID:0110763
Synonyms: autosomal dominant spastic paraplegia 10; autosomal dominant spastic paraplegia type 10; spastic paraplegia 10 with or without peripheral neuropathy; SPG10
Parent terms: is a autosomal dominant disease; is a hereditary spastic paraplegia
